Gene list: pole plasm assembly (GO:0007315)
Species: Drosophila melanogaster
Database: FlyEnrichr library GO Biological Process GeneRIF
Set type: genes linked to the term through PubMed papers that mention both

Genes (11):
EndoB 34884 par-1 osk 45949 Lasp slmb vls mon2 sgg tud
